# nephrotic syndrome type 19

Organism: Caenorhabditis elegans
Source: Alliance of Genome Resources disease annotations
Evidence codes: IEA electronic annotation

A familial nephrotic syndrome that has material basis in compound heterozygous mutation in the NUP160 gene on chromosome 11p11.

Associated genes (1):
- npp-6 (NUP160 middle TPR domain-containing protein): implicated via orthology, IEA based on NUP160 (Hsa), Nup160 (Dme)

Identifier: DOID:0080394
Synonyms: NPHS19; NUP160-related condition
Parent terms: is a autosomal recessive disease; is a familial nephrotic syndrome
